# H6PD

Organism: Homo sapiens
Source: Harmonizome dataset Pathway Commons Protein-Protein Interactions
Set type: interacting protein
Association: protein-protein associations from low-throughput or high-throughput protein-protein interaction data
Measurement: association by data aggregation

hexose-6-phosphate dehydrogenase (glucose 1-dehydrogenase). There are 2 forms of glucose-6-phosphate dehydrogenase. G form is X-linked and H form, encoded by this gene, is autosomally linked. This H form shows activity with other hexose-6-phosphates, especially galactose-6-phosphate, whereas the G form is specific for glucose-6-phosphate. Both forms are present in most tissues, but H form is not found in red cells. [provided by RefSeq, Jul 2008] (NCBI Entrez Gene Database, 9563)

Genes (6):
FBXO6, HNF4A, MAX, MYC, NEDD8, SUMO1

Link: http://www.ncbi.nlm.nih.gov/gene/9563
